# GSK461364

Organism: Homo sapiens
Source: DSigDB
Evidence: kinase inhibitor profiling, MRC panel

Targets (2):
- PKN2 (protein kinase N2): 15.0% of control activity at 1.00uM
- PLK1 (polo like kinase 1): 6.0% of control activity at 0.10uM; 5.0% of control activity at 1.00uM
